Organism: Mus musculus
Source: TransmiR v3, ChIP-seq

Level 1: binding at a predicted promoter (199):
mmu-mir-12187 mmu-mir-6347 mmu-mir-12184 mmu-mir-5119 mmu-mir-1941 mmu-mir-7023 mmu-mir-7065 mmu-mir-7216 mmu-mir-26b mmu-mir-1956 mmu-mir-340 mmu-mir-378a mmu-mir-6236 mmu-mir-93 mmu-mir-7005 mmu-mir-1931 mmu-mir-126a mmu-mir-92b mmu-mir-6969 mmu-mir-7673 mmu-mir-705 mmu-mir-7085 mmu-mir-7063 mmu-mir-5104b mmu-mir-1983
mmu-mir-3967 mmu-mir-365-2 mmu-mir-8109 mmu-mir-5136 mmu-mir-17 mmu-mir-12202 mmu-mir-7074 mmu-mir-135b mmu-mir-12188 mmu-mir-681 mmu-mir-141 mmu-mir-125b-1 mmu-mir-9768 mmu-mir-7b mmu-mir-6394 mmu-mir-5118 mmu-mir-1947 mmu-mir-7678 mmu-mir-3473d mmu-mir-3058 mmu-mir-106b mmu-mir-8111 mmu-mir-692-3 mmu-mir-1893 mmu-mir-7671
mmu-mir-1963 mmu-mir-6927 mmu-mir-6374 mmu-mir-12197 mmu-mir-326 mmu-mir-1962 mmu-mir-6540 mmu-mir-7658 mmu-mir-8105 mmu-mir-3059 mmu-mir-138-2 mmu-mir-12181 mmu-mir-9-3 mmu-mir-6956 mmu-mir-291a mmu-mir-8116 mmu-mir-6546 mmu-mir-3535 mmu-mir-130a mmu-mir-5124a mmu-mir-7011 mmu-mir-6901 mmu-mir-218-2 mmu-mir-7233 mmu-mir-1968
mmu-mir-6420 mmu-mir-7227 mmu-mir-12185 mmu-let-7a-2 mmu-mir-3086 mmu-mir-7025 mmu-mir-3102 mmu-mir-6977 mmu-mir-3095 mmu-mir-181c mmu-mir-200c mmu-mir-6973b mmu-mir-7044 mmu-mir-6769b mmu-mir-6410 mmu-mir-6932 mmu-mir-12201 mmu-mir-7060 mmu-mir-7657 mmu-mir-8114 mmu-mir-6938 mmu-mir-695 mmu-mir-7019 mmu-mir-3075 mmu-mir-760
mmu-mir-342 mmu-mir-6380 mmu-mir-7083 mmu-mir-1291 mmu-mir-6964 mmu-mir-203 mmu-mir-292a mmu-mir-12193 mmu-mir-3063 mmu-mir-6957 mmu-mir-688 mmu-mir-294 mmu-mir-8112 mmu-mir-5620 mmu-mir-295 mmu-mir-92a-1 mmu-mir-5046 mmu-mir-290a mmu-mir-3074-1 mmu-mir-205 mmu-mir-146b mmu-mir-708 mmu-mir-7049 mmu-mir-1897 mmu-mir-1191b
mmu-mir-7047 mmu-mir-5131 mmu-mir-7229 mmu-mir-1271 mmu-mir-20a mmu-mir-505 mmu-mir-3079 mmu-mir-1953 mmu-mir-762 mmu-mir-8096 mmu-mir-8100 mmu-mir-19a mmu-mir-5103 mmu-mir-499 mmu-mir-7087 mmu-mir-6916 mmu-mir-1247 mmu-mir-1945 mmu-mir-181d mmu-mir-5098 mmu-mir-701 mmu-mir-12191 mmu-mir-7240 mmu-mir-2137 mmu-mir-6537
mmu-mir-25 mmu-mir-100 mmu-mir-7021 mmu-mir-204 mmu-mir-142a mmu-mir-19b-1 mmu-mir-7239 mmu-mir-18a mmu-mir-7032 mmu-mir-7028 mmu-mir-6967-2 mmu-mir-6925 mmu-mir-8115 mmu-mir-484 mmu-mir-125b-2 mmu-mir-5135 mmu-mir-6935 mmu-mir-5627 mmu-mir-3088 mmu-mir-1195 mmu-mir-21a mmu-mir-12203 mmu-mir-1970b mmu-mir-7048 mmu-mir-1932
mmu-mir-28a mmu-mir-804 mmu-mir-12180 mmu-mir-7036a mmu-mir-3620 mmu-mir-6944 mmu-mir-6369 mmu-mir-101c mmu-mir-291b mmu-mir-6911 mmu-mir-1942 mmu-mir-7687 mmu-mir-692-2 mmu-mir-8120 mmu-mir-12183 mmu-mir-7073 mmu-mir-6947 mmu-mir-6991 mmu-mir-137 mmu-mir-7004 mmu-mir-1946b mmu-mir-293 mmu-mir-5129 mmu-mir-1231

Level 2: binding at a promoter supported by high-throughput data (302):
mmu-mir-540, mmu-mir-6912, mmu-mir-7027, mmu-mir-3077, mmu-mir-7219, mmu-mir-7081, mmu-mir-6979, mmu-mir-6990, mmu-mir-652, mmu-mir-6913, mmu-mir-6968, mmu-mir-7653, mmu-mir-27b, mmu-mir-7061, mmu-mir-3070-1, mmu-mir-5122, mmu-mir-431, mmu-mir-7022, mmu-mir-6917, mmu-mir-3960, mmu-mir-7015, mmu-mir-3098, mmu-mir-302c, mmu-mir-30a, mmu-mir-496a,
mmu-mir-6921, mmu-mir-6961, mmu-mir-3084-2, mmu-mir-6539, mmu-mir-6936, mmu-mir-324, mmu-mir-539, mmu-mir-22, mmu-mir-6986, mmu-mir-3569, mmu-mir-5128, mmu-mir-191, mmu-mir-7655, mmu-mir-381, mmu-mir-6907, mmu-mir-32, mmu-mir-33, mmu-mir-24-1, mmu-mir-3070-2, mmu-mir-770, mmu-mir-6926, mmu-mir-8098, mmu-mir-3094, mmu-mir-7038, mmu-mir-1930,
mmu-mir-367, mmu-mir-339, mmu-mir-8102, mmu-mir-199a-1, mmu-mir-1958, mmu-mir-1197, mmu-mir-6940, mmu-mir-6951, mmu-mir-5618, mmu-mir-6952, mmu-mir-8092, mmu-mir-8106, mmu-mir-3064, mmu-mir-410, mmu-mir-7675, mmu-mir-676, mmu-mir-668, mmu-mir-6970, mmu-mir-350, mmu-mir-3618, mmu-mir-7008, mmu-mir-7237, mmu-mir-7672, mmu-mir-153, mmu-mir-323,
mmu-mir-7054, mmu-mir-6958, mmu-mir-7674, mmu-mir-6371, mmu-mir-329, mmu-mir-5116, mmu-mir-29b-2, mmu-mir-8093, mmu-mir-7089, mmu-mir-7013, mmu-mir-136, mmu-mir-7053, mmu-mir-758, mmu-mir-3473g, mmu-mir-369, mmu-mir-376a, mmu-mir-7084, mmu-mir-1943, mmu-mir-7070, mmu-mir-409, mmu-mir-1894, mmu-mir-7091, mmu-mir-487b, mmu-mir-1906-1, mmu-mir-1967,
mmu-mir-433, mmu-mir-7212, mmu-mir-5709, mmu-mir-23b, mmu-mir-6967-1, mmu-mir-7041, mmu-mir-299a, mmu-mir-1839, mmu-mir-1981, mmu-mir-127, mmu-mir-200b, mmu-mir-541, mmu-mir-666, mmu-mir-664, mmu-mir-7079, mmu-mir-301a, mmu-mir-7009, mmu-mir-99b, mmu-mir-1960, mmu-mir-343, mmu-mir-376c, mmu-mir-6948, mmu-mir-6928, mmu-mir-7090, mmu-mir-6942,
mmu-mir-6898, mmu-mir-7669, mmu-mir-6909, mmu-mir-2139, mmu-mir-7214, mmu-mir-7651, mmu-mir-6900, mmu-mir-207, mmu-mir-6896, mmu-mir-302a, mmu-mir-7652, mmu-mir-7046, mmu-mir-3060, mmu-mir-3061, mmu-mir-6941, mmu-mir-6959, mmu-mir-493, mmu-mir-429, mmu-mir-546, mmu-mir-6387, mmu-mir-544, mmu-mir-149, mmu-mir-3109, mmu-mir-6359, mmu-mir-6919,
mmu-mir-186, mmu-mir-3066, mmu-mir-5123, mmu-mir-882, mmu-mir-377, mmu-mir-151, mmu-mir-6966, mmu-mir-704, mmu-mir-30d, mmu-mir-6920, mmu-mir-379, mmu-mir-3084-1, mmu-mir-6937, mmu-mir-7017, mmu-mir-425, mmu-let-7e, mmu-mir-210, mmu-mir-494, mmu-mir-1306, mmu-mir-7034, mmu-mir-3092, mmu-mir-485, mmu-mir-31, mmu-mir-6931, mmu-mir-341,
mmu-mir-687, mmu-mir-7077, mmu-mir-154, mmu-mir-1929, mmu-mir-5134, mmu-mir-709, mmu-mir-30c-2, mmu-mir-7003, mmu-mir-3072, mmu-mir-6541, mmu-mir-382, mmu-mir-7050, mmu-mir-7042, mmu-mir-7030, mmu-mir-6992, mmu-mir-380, mmu-mir-543, mmu-mir-6922, mmu-mir-1933, mmu-mir-7682, mmu-mir-7647, mmu-mir-7236, mmu-let-7b, mmu-mir-679, mmu-mir-7071,
mmu-mir-331, mmu-mir-693, mmu-mir-200a, mmu-mir-5621, mmu-mir-1188, mmu-mir-26a-2, mmu-mir-6400, mmu-mir-1949, mmu-mir-673, mmu-mir-370, mmu-mir-6988, mmu-mir-3076, mmu-mir-700, mmu-mir-8107, mmu-mir-30c-1, mmu-mir-103-1, mmu-mir-8097, mmu-mir-7075, mmu-mir-432, mmu-mir-6403, mmu-mir-125a, mmu-mir-5130, mmu-mir-7031, mmu-let-7i, mmu-mir-6418,
mmu-mir-30e, mmu-mir-678, mmu-mir-6985, mmu-mir-6904, mmu-mir-1936, mmu-mir-6943, mmu-mir-5100, mmu-mir-6997, mmu-mir-7001, mmu-mir-7039, mmu-mir-6962, mmu-mir-300, mmu-mir-7663, mmu-mir-219b, mmu-mir-1938, mmu-let-7c-2, mmu-mir-6984, mmu-mir-302d, mmu-mir-3097, mmu-mir-5125, mmu-mir-337, mmu-mir-692-1, mmu-mir-345, mmu-mir-320, mmu-mir-5625,
mmu-mir-5616, mmu-mir-3062, mmu-mir-6987, mmu-mir-6996, mmu-mir-139, mmu-mir-7088, mmu-mir-6975, mmu-mir-6905, mmu-mir-6955, mmu-mir-5106, mmu-mir-148a, mmu-mir-667, mmu-mir-719, mmu-mir-677, mmu-mir-7238, mmu-mir-495, mmu-mir-2861, mmu-mir-7024, mmu-mir-7a-1, mmu-mir-6930, mmu-mir-134, mmu-mir-1199, mmu-mir-1951, mmu-mir-7014, mmu-mir-453,
mmu-mir-7665, mmu-mir-654, mmu-mir-1957a, mmu-mir-6998, mmu-mir-7650, mmu-mir-29c, mmu-mir-6971, mmu-mir-1193, mmu-mir-697, mmu-mir-411, mmu-mir-376b, mmu-mir-1892, mmu-mir-6965, mmu-mir-302b, mmu-mir-3108, mmu-mir-434, mmu-mir-7078, mmu-mir-3473e, mmu-mir-7036b, mmu-mir-1192, mmu-mir-8094, mmu-mir-7677, mmu-mir-665, mmu-mir-1950, mmu-mir-211,
mmu-mir-101b, mmu-mir-412

Transcription factor: Klf4 (Kruppel-like transcription factor 4 (gut))
